Disease: argininosuccinic aciduria
Species: Xenopus tropicalis
Database: Alliance of Genome Resources disease annotations
Description: An amino acid metabolic disorder that involves the accumulation of argininosuccinic acid (ASA) in the blood and urine.
Identifier: DOID:14755
Synonyms: arginino succinase deficiencies; Argininosuccinase Deficiency; arginino succinase deficiency; Argininosuccinate Acidemia; Argininosuccinate Acidemias; Argininosuccinate Lyase Deficiencies
Parent terms: is a urea cycle disorder
Evidence codes: IEA electronic annotation

Associated genes (1):
- asl (argininosuccinate lyase): marker via orthology, IEA based on ASL (Hsa) | implicated via orthology, IEA based on ASL (Hsa), Argl (Dme), Asl (Mmu)
